Organism: Homo sapiens
Source: Rat Genome Database disease ontology annotations
Evidence codes: IAGP association of genotype and phenotype

Genes annotated directly (1):
- SDHA (succinate dehydrogenase complex flavoprotein subunit A): IAGP from OMIM; IAGP from ClinVar PMID:10721988; IAGP from ClinVar PMID:10746566; 15 more

Disease: dilated cardiomyopathy 1GG
A dilated cardiomyopathy that has material basis in mutation in the SDHA gene on chromosome 5p15.33.
Identifier: DOID:0110435
Synonyms: CMD1GG
Parent terms: is a monogenic disease; is a dilated cardiomyopathy
